18992152-table4
Homo sapiens, Harmonizome dataset GeneSigDB Published Gene Signatures

Study: PMID:18992152
Link: http://genesigdb.org/genesigdb/signaturedetail.jsp?signatureId=18992152-table4
Set type: PubMedID
Association: gene-PubMedID associations by PubMedID of publication reporting gene signature
Measurement: association by data aggregation

Genes (35):
MAD2L1, RANBP1, STMN1, CDK2, RAN, RFC3, MAGED4, RFC4, MSH2, BUB1, PTTG1, FANCG, CDH2, NCAM1, TPD52, CENPA, BUB1B, FYN, RFC5, DEK, PRC1, NEK2, TJP3, CCNA2, NRCAM,
ENC1, CDK4, CCNB2, RABL2B, RACGAP1, PCNA, CELSR3, MSH6, CENPE, CENPF
